Chromosome 17q11.2 deletion syndrome, 1.4Mb
Homo sapiens, Enrichr library Jensen DISEASES

Set type: genes associated with a disease
Resource: http://diseases.jensenlab.org/

Genes (13):
- ADAP2 (ArfGAP with dual PH domains 2)
- APIP (APAF1 interacting protein)
- BLMH (bleomycin hydrolase)
- GIT1 (GIT ArfGAP 1)
- GOSR1 (golgi SNAP receptor complex member 1)
- JAZF1 (JAZF zinc finger 1)
- PHF12 (PHD finger protein 12)
- SEZ6 (seizure related 6 homolog)
- SUPT6H (SPT6 homolog, histone chaperone and transcription elongation factor)
- SUZ12 (SUZ12 polycomb repressive complex 2 subunit)
- TAOK1 (TAO kinase 1)
- TRAF4 (TNF receptor associated factor 4)
- UTP6 (UTP6 small subunit processome component)
